Organism: Sus scrofa
Source: Gene Ontology annotations
Aspect: cellular component
Evidence codes: IEA electronic annotation

Genes annotated directly (1):
- PDSS1: part of, IEA

GO term: heterotetrameric polyprenyl diphosphate synthase complex
A heterotetrameric complex located in the mitochondrial inner membrane that possesses polyprenyl diphosphate synthase activity involved in the synthesis of the isoprenoid chain of ubiquinone whose length varies between organisms. In S. pombe it is a heterotetramer of Dlp1 and Dps1.
Identifier: GO:0032478
Parent terms: is a polyprenyl diphosphate synthase complex; is a inner mitochondrial membrane protein complex
